Organism: Arabidopsis thaliana
Source: Gene Ontology annotations
Aspect: molecular function
Evidence codes: EXP inferred from experiment; IBA biological aspect of ancestor; IDA direct assay; IEA electronic annotation; ISS sequence or structural similarity

Genes annotated directly (10):
- SDG38 (SET domain protein 38): enables, IBA; IEA
- ASHH1 (SET domain group 26): enables, IDA PMID:19726574; IEA
- SUVH2 (SU(VAR)3-9 homolog 2): enables, IDA PMID:15775980; IEA; IBA; ISS PMID:11691919
- SDG37 (SET domain group 37): enables, IBA; IEA
- SDG21 (SET domain group 21): enables, IEA; ISS PMID:11691919
- SUVH3 (histone-lysine N-methyltransferase, H3 lysine-9 specific SUVH3-like protein): enables, ISS PMID:11691919
- ATXR2 (histone-lysine N-methyltransferase ATXR2): enables, ISS; IEA
- SUVH5 (SU(VAR)3-9 homolog 5): enables, IDA PMID:16582009; IEA; IBA; ISS PMID:11691919
- JMJ14 (JUMONJI 14): enables, IDA PMID:29233856
- SUVR5 (histone-lysine N-methyltransferase SUVR5): enables, EXP PMID:17224141; IEA

Genes annotated directly: enables, IEA (14):
EFS SUVR4 SUVR1 SUVR2 MEA SDG16 ASHH4 ASHR2 SWN CLF ASHH3 SDG29 SUVH7 SDG14

Genes annotated directly: enables, IBA (8):
- AT5G47150 (YDG/SRA domain-containing protein)
- AT5G47160 (YDG/SRA domain-containing protein)
- PRMT10
- PRMT11
- PRMT1A
- PRMT3
- PRMT6
- PRMT7

Genes annotated directly: enables, IEA; IBA (4):
- SDG20 (SET domain protein 20)
- SUVH4 (histone-lysine N-methyltransferase, H3 lysine-9 specific SUVH4-like protein)
- SUVH6 (SU(VAR)3-9 homolog 6)
- SUVH9 (SU(VAR)3-9 homolog 9)

Shown not to apply (3):
- SDG4 (SET domain group 4)
- SUVH1 (SU(VAR)3-9 homolog 1): enables, IDA PMID:30523112
- SUVH3 : enables, IDA PMID:30523112

Further genes annotated to more specific terms (17):
ATXR5 PRMT4B ATX1 ATX2 LDL1 SDG2 JMJD5 SDG4 FIB2 SDG25 WDR5a ATXR6 AT5G52490 AT5G14530 FIB1 PRMT4A LDL2

GO term: histone methyltransferase activity
Catalysis of the reaction: S-adenosyl-L-methionine + histone = S-adenosyl-L-homocysteine + methyl-histone. Histone methylation generally occurs on either an arginine or a lysine residue.
Identifier: GO:0042054
Synonyms: histone methylase activity; histone N-methyltransferase activity
Parent terms: is a protein methyltransferase activity; is a histone modifying activity
Child terms with annotated genes: histone H3 methyltransferase activity (32); histone H4 methyltransferase activity (1); histone H2A methyltransferase activity (3)
